Pituitary hormone deficiency combined 4
Homo sapiens, Enrichr library Rare Diseases AutoRIF Gene Lists

Set type: genes associated with a disease
Resource: https://amp.pharm.mssm.edu/geneshot/

Genes (131):
AGA, AGT, AIDA, AKT1, AMH, ANG, AQP1, AQP2, AQP3, ARC, AVP, BAD, BMP2, BMP4, BRAF, CA2, CASP3, CD4, CD5, CDKN1A, CDKN2A, CGA, CNP, CRH, CRP,
CTLA4, CYP11B1, CYP17A1, CYP19A1, CYP21A2, FAS, FAU, FETUB, FGF8, FGFR1, FH, GAL, GH1, GHR, GHRH, GHRHR, GHSR, GLI2, GLI3, GLP1R, GNRH1, GPT, HBA1, HCCS, HDC,
HES1, HESX1, HLA-B, HMGB2, HP, IFT172, IGF1, IGF1R, IGF2, IGFALS, IGFBP3, IGHD, IGSF1, IHH, INS, JAK2, LHX3, LHX4, LIF, LIFR, LIM2, MAF, MAPDA, MARS1, MED1,
NCOA1, NPR2, NPS, NR0B1, NUCLEOLIN, OSM, OTX2, PAH, PAX7, PCNA, PDCD1, PHEX, PIP, PITX1, PITX2, POMC, POU1F1, PRL, PROK2, PROKR2, PROP1, PSD, PTH, RNPC3, SECISBP2,
SERPINE1, SHBG, SHH, SHOX, SIX3, SIX6, SMS, SOX2, SOX3, SRC, SRD5A2, SREBF1, SRI, STAT3, STAT5B, STS, TAT, TCF3, TG, TGIF1, TLE5, TNF, TPO, TRH, TRHR,
TRPS1, TSHB, TYR, VIP, VWF, WDR11
